Organism: Homo sapiens
Source: miEAA, NPInter mature

microRNAs (1):
hsa-miR-615-3p

microRNA set: MCM3AP
